Organism: Sus scrofa
Source: Gene Ontology annotations
Aspect: cellular component
Evidence codes: IBA biological aspect of ancestor; IEA electronic annotation

Genes annotated directly (2):
- LIG4: part of, IBA; IEA
- NHEJ1 (non-homologous end joining factor 1): part of, IBA

GO term: DNA ligase IV complex
A eukaryotically conserved protein complex that contains DNA ligase IV and is involved in DNA repair by non-homologous end joining; in addition to the ligase, the complex also contains XRCC4 or a homolog, e.g. Saccharomyces Lif1p.
Identifier: GO:0032807
Synonyms: DNA ligase IV-XRCC4 complex
Parent terms: is a nonhomologous end joining complex; is a nuclear protein-containing complex
